GO term: mitochondrial translational initiation
Species: Canis lupus familiaris
Database: Gene Ontology annotations
Description: The process preceding formation of the peptide bond between the first two amino acids of a protein in a mitochondrion. This includes the formation of a complex of the ribosome, mRNA, and an initiation complex that contains the first aminoacyl-tRNA.
Identifier: GO:0070124
Synonyms: mitochondrial translation initiation
Parent terms: is a translational initiation; part of mitochondrial translation
Aspect: biological process
Evidence codes: IBA biological aspect of ancestor; IEA electronic annotation

Genes annotated directly (2):
- MTIF3 (mitochondrial translational initiation factor 3): involved in, IBA; IEA
- MTIF2 (mitochondrial translational initiation factor 2): involved in, IBA
